POLR2K
Homo sapiens, miEAA, NPInter mature

microRNAs (64):
- hsa-miR-146a-3p
- hsa-miR-181b-3p
- hsa-miR-26b-3p
- hsa-miR-382-5p
- hsa-miR-1284
- hsa-miR-31-3p
- hsa-miR-216a-3p
- hsa-miR-502-3p
- hsa-miR-340-3p
- hsa-miR-568
- hsa-miR-216b-5p
- hsa-miR-188-3p
- hsa-miR-616-3p
- hsa-miR-643
- hsa-miR-182-3p
- hsa-miR-126-3p
- hsa-miR-2053
- hsa-miR-4262
- hsa-miR-500a-3p
- hsa-miR-452-3p
- hsa-miR-641
- hsa-miR-590-3p
- hsa-miR-212-3p
- hsa-miR-376a-3p
- hsa-miR-551b-3p
- hsa-miR-875-3p
- hsa-miR-1976
- hsa-miR-376b-3p
- hsa-miR-154-3p
- hsa-miR-4280
- hsa-miR-181d-5p
- hsa-miR-656-3p
- hsa-miR-142-3p
- hsa-miR-4676-3p
- hsa-miR-493-5p
- hsa-miR-944
- hsa-miR-331-3p
- hsa-miR-431-3p
- hsa-miR-181c-3p
- hsa-miR-375-3p
- hsa-miR-4273
- hsa-miR-487a-3p
- hsa-miR-3168
- hsa-miR-892c-3p
- hsa-miR-567
- hsa-miR-340-5p
- hsa-miR-132-3p
- hsa-miR-181a-3p
- hsa-miR-323a-3p
- hsa-miR-297
- hsa-miR-556-3p
- hsa-miR-3149
- hsa-miR-4289
- hsa-miR-5590-3p
- hsa-miR-181b-5p
- hsa-miR-6866-3p
- hsa-miR-338-3p
- hsa-miR-32-3p
- hsa-miR-3148
- hsa-miR-374a-3p
- hsa-miR-885-3p
- hsa-miR-384
- hsa-miR-96-3p
- hsa-miR-212-5p
